dCMP kinase activity
Escherichia coli K-12, Gene Ontology annotations

Catalysis of the reaction: ATP + dCMP = ADP + dCDP.

Identifier: GO:0036431
Synonyms: ATP:dCMP phosphotransferase activity
Parent terms: is a deoxynucleoside phosphate kinase activity, ATP as phosphate donor
Aspect: molecular function
Evidence codes: IDA direct assay; IEA electronic annotation

Genes annotated directly (1):
- cmk (cytidylate kinase): enables, IDA PMID:8576266; IEA
